Gene set: TG(24:0/16:1(9Z)/20:2n6)
Species: Homo sapiens
Database: Harmonizome dataset HMDB Metabolites of Enzymes
Link: http://www.hmdb.ca/metabolites/HMDB47208
Set type: metabolite
Association: protein-metabolite associations by manual literature curation
Measurement: association by literature curation

Genes (34):
- APOA1 (apolipoprotein A1)
- APOA4 (apolipoprotein A4)
- APOA5 (apolipoprotein A5)
- APOB (apolipoprotein B)
- APOC3 (apolipoprotein C3)
- APOE (apolipoprotein E)
- CD36 (CD36 molecule (CD36 blood group))
- CEL (carboxyl ester lipase)
- CES1 (carboxylesterase 1)
- CETP (cholesteryl ester transfer protein)
- CPT1A (carnitine palmitoyltransferase 1A)
- CPT1B (carnitine palmitoyltransferase 1B)
- CPT2 (carnitine palmitoyltransferase 2)
- DGAT1 (diacylglycerol O-acyltransferase 1)
- DGAT2 (diacylglycerol O-acyltransferase 2)
- LIPA (lipase A, lysosomal acid type)
- LIPC (lipase C, hepatic type)
- LIPE (lipase E, hormone sensitive type)
- LIPF (lipase F, gastric type)
- LIPG (lipase G, endothelial type)
- LPL (lipoprotein lipase)
- MGLL (monoglyceride lipase)
- MOGAT1 (monoacylglycerol O-acyltransferase 1)
- MOGAT2 (monoacylglycerol O-acyltransferase 2)
- MOGAT3 (monoacylglycerol O-acyltransferase 3)
- MTTP (microsomal triglyceride transfer protein)
- P4HB (prolyl 4-hydroxylase subunit beta)
- PLB1 (phospholipase B1)
- PNLIP (pancreatic lipase)
- PNLIPRP1 (pancreatic lipase related protein 1)
- PNLIPRP2 (pancreatic lipase related protein 2 (gene/pseudogene))
- PNPLA3 (patatin like domain 3, 1-acylglycerol-3-phosphate O-acyltransferase)
- PNPLA4 (patatin like domain 4, phospholipase and triacylglycerol lipase)
- SLC27A1 (solute carrier family 27 member 1)
